# GOBP_NEUROBLAST_PROLIFERATION

Organism: Mus musculus
Source: MSigDB 2026.2.Mm, GO biological process

neuroblast proliferation

Members (71):
- Pax6 (paired box 6)
- Tead3 (TEA domain family member 3)
- Shh (sonic hedgehog signaling molecule)
- Dmrta2 (doublesex and mab-3 related transcription factor like family A2)
- Cx3cr1 (C-X3-C motif chemokine receptor 1)
- Otp (orthopedia homeobox)
- Vegfa (vascular endothelial growth factor A)
- Hif1a (hypoxia inducible factor 1, alpha subunit)
- Aspm (abnormal spindle microtubule assembly)
- Id4 (inhibitor of DNA binding 4)
- Fzd3 (frizzled class receptor 3)
- Smarcd3 (SWI/SNF related BAF chromatin remodeling complex subunit D3)
- Fzd9 (frizzled class receptor 9)
- Mapk8 (mitogen-activated protein kinase 8)
- Fgf13 (fibroblast growth factor 13)
- Nf1 (neurofibromin 1)
- Bex1 (brain expressed X-linked 1)
- Smo (smoothened, frizzled class receptor)
- Tgfb1 (transforming growth factor, beta 1)
- Acsl6 (acyl-CoA synthetase long-chain family member 6)
- Ptn (pleiotrophin)
- Drd2 (dopamine receptor D2)
- Vegfc (vascular endothelial growth factor C)
- Kctd11 (potassium channel tetramerisation domain containing 11)
- Disc1 (disrupted in schizophrenia 1)
- Nde1 (nudE neurodevelopment protein 1)
- Dagla (diacylglycerol lipase, alpha)
- Zfp335 (zinc finger protein 335)
- Eml1 (echinoderm microtubule associated protein like 1)
- Kdm1a (lysine (K)-specific demethylase 1A)
- Vax1 (ventral anterior homeobox 1)
- Dock7 (dedicator of cytokinesis 7)
- Lef1 (lymphoid enhancer binding factor 1)
- Sox10 (SRY (sex determining region Y)-box 10)
- Cx3cl1 (C-X3-C motif chemokine ligand 1)
- Trp53 (transformation related protein 53)
- Akna (AT-hook transcription factor)
- Frs2 (fibroblast growth factor receptor substrate 2)
- Hhip (Hedgehog-interacting protein)
- Fgfr2 (fibroblast growth factor receptor 2)
- Racgap1 (Rac GTPase-activating protein 1)
- Dct (dopachrome tautomerase)
- Nfix (nuclear factor I/X)
- Foxg1 (forkhead box G1)
- Plxnb2 (plexin B2)
- Lrrk2 (leucine-rich repeat kinase 2)
- Ctnnb1 (catenin beta 1)
- Prl2c2 (prolactin family 2, subfamily c, member 2)
- Numbl (numb-like)
- Tafa1 (TAFA chemokine like family member 1)
- Gh (growth hormone)
- Ctnna1 (catenin alpha 1)
- Pafah1b1 (platelet-activating factor acetylhydrolase, isoform 1b, subunit 1)
- Zzef1 (zinc finger, ZZ-type with EF hand domain 1)
- Sox2 (SRY (sex determining region Y)-box 2)
- Sox5 (SRY (sex determining region Y)-box 5)
- Wdr62 (WD repeat domain 62)
- Ckap2l (cytoskeleton associated protein 2-like)
- Arhgef2 (Rho/Rac guanine nucleotide exchange factor 2)
- Numb (NUMB endocytic adaptor protein)
- Fgfr1 (fibroblast growth factor receptor 1)
- Notch1 (notch 1)
- Gli3 (GLI-Kruppel family member GLI3)
- Kcna1 (potassium voltage-gated channel, shaker-related subfamily, member 1)
- Rab10 (RAB10, member RAS oncogene family)
- Bdnf (brain derived neurotrophic factor)
- Neurod4 (neurogenic differentiation 4)
- Six3 (sine oculis-related homeobox 3)
- Cd24a (CD24a antigen)
- Ascl1 (achaete-scute family bHLH transcription factor 1)
- Daglb (diacylglycerol lipase, beta)

Exact source: GO:0007405
